Organism: Xenopus tropicalis
Source: Gene Ontology annotations
Aspect: biological process
Evidence codes: IBA biological aspect of ancestor

Genes annotated directly: involved in, IBA (11):
h2bc11 h2bc21 LOC116410827 h2bc12 LOC116410826 XB5734592 LOC101731067 LOC100135349 LOC116407591 LOC100498553 LOC116411635

GO term: antibacterial humoral response
An immune response against bacteria mediated through a body fluid. Examples of this process are the antibacterial humoral responses in Mus musculus and Drosophila melanogaster.
Identifier: GO:0019731
Parent terms: is a antimicrobial humoral response; is a defense response to bacterium
